Organism: Homo sapiens
Source: Gene Ontology annotations
Aspect: cellular component
Evidence codes: EXP inferred from experiment; IBA biological aspect of ancestor; IDA direct assay; IEA electronic annotation; IMP mutant phenotype; ISS sequence or structural similarity; NAS non-traceable author statement; TAS traceable author statement

Genes annotated directly (81):
- ABHD5 (abhydrolase domain containing 5, lysophosphatidic acid acyltransferase): is active in, IBA | located in, IDA PMID:21498505; ISS; IEA
- ACSL3 (acyl-CoA synthetase long chain family member 3): is active in, IBA | located in, IDA (part of liver) PMID:14741744; IDA PMID:21498505; IEA
- ACSL4 (acyl-CoA synthetase long chain family member 4): is active in, IBA | located in, IDA (part of liver) PMID:14741744; IEA
- AIFM2 (AIF family member 2, ferroptosis suppressor): located in, IDA (part of liver) PMID:14741744; IDA PMID:31634900; IEA
- ALDH3B2 (aldehyde dehydrogenase 3 family member B2): located in, TAS; IEA
- ALOX15 (arachidonate 15-lipoxygenase): located in, IDA PMID:19528634; IEA
- ANXA2 (annexin A2): located in, IDA (part of liver) PMID:14741744
- APOB (apolipoprotein B): located in, EXP PMID:28183703; IEA
- AQP10 (aquaporin 10): located in, EXP PMID:23382902; IEA
- ATG2B (autophagy related 2B): located in, EXP PMID:22219374; IEA
- AUP1: located in, IDA PMID:21127063; IDA PMID:21857022; IDA PMID:23197321; IDA PMID:23223569; 3 more
- BCAP31 (B cell receptor associated protein 31): located in, IDA (part of liver) PMID:14741744
- BSCL2: located in, IDA PMID:27879284; IDA PMID:30970241; IEA
- C18orf32 (chromosome 18 open reading frame 32): located in, IDA PMID:29275994; IEA
- C19orf12 (chromosome 19 open reading frame 12): located in, IDA PMID:38565923; IEA
- CAV1 (caveolin 1): located in, TAS
- CES1 (carboxylesterase 1): is active in, IBA | located in, IDA PMID:16024911; TAS; IEA
- CHKA (choline kinase alpha): located in, EXP PMID:34077757; IEA | part of, IDA PMID:34077757
- CIDEA (cell death inducing DFFA like effector a): colocalizes with, IDA PMID:18509062; IEA | located in, IEA
- CIDEB (cell death inducing DFFA like effector b): is active in, IDA PMID:35939579; IBA; IEA | located in, IEA
- CIDEC (cell death inducing DFFA like effector c): is active in, IDA PMID:23399566; IBA | located in, EXP PMID:18334488; IEA
- CKAP4 (cytoskeleton associated protein 4): located in, IDA (part of liver) PMID:14741744
- CLSTN3 (calsyntenin 3): is active in, ISS | located in, ISS; IEA
- CYB5R3 (cytochrome b5 reductase 3): located in, IDA (part of liver) PMID:14741744
- DGAT2 (diacylglycerol O-acyltransferase 2): colocalizes with, ISS; IEA | located in, IDA PMID:27184406; IEA
- DHRSX (dehydrogenase/reductase X-linked): is active in, IDA PMID:38821050 | located in, IEA
- FAAH2 (fatty acid amide hydrolase 2): located in, TAS; IEA
- FABP4 (fatty acid binding protein 4): is active in, IEA | located in, TAS
- FAF2 (Fas associated factor family member 2): located in, IDA; IDA (part of liver) PMID:14741744; IDA PMID:23297223; IEA
- G0S2 (G0/G1 switch 2): located in, TAS
- GAPDH (glyceraldehyde-3-phosphate dehydrogenase): located in, IDA (part of liver) PMID:14741744
- GBF1 (golgi brefeldin A resistant guanine nucleotide exchange factor 1): located in, EXP PMID:21789191; IEA
- GIMAP2 (GTPase, IMAP family member 2): located in, IDA; IDA PMID:23454188; IEA
- GIMAP7 (GTPase, IMAP family member 7): located in, IDA PMID:23454188; IEA
- HILPDA: located in, IDA; IDA PMID:20624928; IEA
- HSD17B11 (hydroxysteroid 17-beta dehydrogenase 11): is active in, IBA | located in, IDA; IDA (part of liver) PMID:14741744; ISS; IEA
- HSD17B13 (hydroxysteroid 17-beta dehydrogenase 13): is active in, IBA | located in, IDA PMID:25028495; EXP PMID:29562163; EXP PMID:30415504; EXP PMID:32973038; 1 more
- HSD3B7 (hydroxy-delta-5-steroid dehydrogenase, 3 beta- and steroid delta-isomerase 7): located in, IDA
- IRGC (immunity related GTPase cinema): located in, IDA PMID:37195149; IEA
- LDAF1: located in, IDA PMID:30901948; IDA PMID:31708432; IEA
- LDAH: is active in, IBA | located in, EXP PMID:17135363; IDA (exists during response to oleic acid) PMID:28578400; IEA; ISS
- LMLN (leishmanolysin like peptidase): located in, EXP PMID:19706689; IEA
- LPCAT1 (lysophosphatidylcholine acyltransferase 1): located in, IDA; IDA PMID:21498505; IEA
- LPCAT2 (lysophosphatidylcholine acyltransferase 2): located in, IDA; IDA PMID:21498505; IEA
- LSS (lanosterol synthase): is active in, IBA | located in, IDA (part of liver) PMID:14741744; IDA PMID:21498505; IEA
- NSDHL (NAD(P) dependent 3-beta-hydroxysteroid dehydrogenase NSDHL): located in, IDA; IDA (part of liver) PMID:14741744; IDA PMID:21498505; ISS; 1 more
- OSBPL2 (oxysterol binding protein like 2): colocalizes with, IMP PMID:19224871 | located in, IEA
- PISD (phosphatidylserine decarboxylase): located in, EXP PMID:33593792; IDA PMID:33593792; IEA
- PITPNM1 (phosphatidylinositol transfer protein membrane associated 1): located in, EXP PMID:12225667; IEA
- PLA2G4C (phospholipase A2 group IVC): located in, IDA PMID:28336330; IEA
- PLIN1 (perilipin 1): is active in, IBA | located in, EXP PMID:23399566; NAS PMID:9521880; TAS; IEA
- PLIN2 (perilipin 2): is active in, IBA | located in, IDA; IDA (part of liver) PMID:14741744; TAS PMID:9003395; IEA | part of, IDA PMID:34077757
- PLIN3 (perilipin 3): is active in, IBA | located in, IDA; IDA (part of liver) PMID:14741744; EXP PMID:15545278; IDA PMID:21498505; 2 more | part of, IDA PMID:34077757
- PLIN4 (perilipin 4): located in, IDA; IDA PMID:21498505; IEA
- PLIN5 (perilipin 5): colocalizes with, ISS | is active in, IBA | located in, IDA; IEA | part of, IEA
- PNPLA2 (patatin like domain 2, triacylglycerol lipase): is active in, IDA PMID:34903883; IBA | located in, IDA; IDA PMID:16239926; IDA PMID:21498505; IDA PMID:28578400; 1 more
- PNPLA3 (patatin like domain 3, 1-acylglycerol-3-phosphate O-acyltransferase): is active in, IBA | located in, IDA PMID:20034933; IDA PMID:22560221; IDA PMID:23398201; IEA
- PRKACA (protein kinase cAMP-activated catalytic subunit alpha): is active in, IEA
- RAB18 (RAB18, member RAS oncogene family): located in, EXP PMID:23935497; IDA PMID:30970241; IEA
- RAB3GAP1 (RAB3 GTPase activating protein catalytic subunit 1): located in, IDA PMID:25495476
- RAB40A (RAB40A, member RAS oncogene family): colocalizes with, IDA PMID:34469730
- RAB40C (RAB40C, member RAS oncogene family): colocalizes with, IDA PMID:34469730 | is active in, NAS PMID:29156729
- RAB5C (RAB5C, member RAS oncogene family): located in, IDA (part of liver) PMID:14741744
- RAP1B (RAP1B, member of RAS oncogene family): located in, IDA (part of liver) PMID:14741744
- RBP1 (retinol binding protein 1): located in, IDA PMID:15632377; IEA
- RDH10 (retinol dehydrogenase 10): is active in, IBA | located in, IDA
- RNF213 (ring finger protein 213): located in, IDA PMID:30705059; IEA
- RSAD2 (radical S-adenosyl methionine domain containing 2): located in, EXP PMID:31921110; IEA; ISS
- SCCPDH (saccharopine dehydrogenase (putative)): is active in, IBA | located in, IDA (part of liver) PMID:14741744; IEA
- SET (SET nuclear proto-oncogene): located in, IDA; IEA
- SETSIP (SET like protein): located in, IDA; IEA
- SPART (spartin): located in, IDA PMID:37443287; IDA PMID:38190532; IEA
- SPAST (spastin): located in, EXP PMID:25875445; IEA
- TAOK3 (TAO kinase 3): located in, IDA PMID:34634521; IEA
- TMT1A (thiol methyltransferase 1A): located in, IDA; IDA PMID:18477614; EXP PMID:19773358; IDA PMID:26185986; 1 more
- UBE2G2 (ubiquitin conjugating enzyme E2 G2): located in, IDA PMID:21127063; IDA PMID:23223569; IEA
- VCP (valosin containing protein): located in, IDA PMID:23297223
- VPS13A (vacuolar protein sorting 13 homolog A): located in, IDA PMID:30093493; IDA PMID:30709847; IDA PMID:30741634; IDA PMID:32845802; 1 more
- VPS13C (vacuolar protein sorting 13 homolog C): located in, IDA PMID:30093493; IEA
- ZFYVE1 (zinc finger FYVE-type containing 1): is active in, IBA | located in, IDA PMID:30970241; IDA PMID:31293035; IEA
- ZW10 (zw10 kinetochore protein): located in, IDA PMID:30970241; IEA

Genes annotated directly: located in, IEA (6):
SMPD1 SYNGR2 AQP7 PRPF19 STARD13 TMEM135

Genes annotated directly: is active in, IBA (7):
ABHD4, ADIG, CES1P1, DHRS3, PNPLA1, PNPLA5, SDR16C5

Genes annotated directly: located in, ISS; IEA (9):
ATG2A, EHD1, IRAK1, LIPE, PNPLA7, RAB7A, SIGMAR1, TMT1B, TRAF6

GO term: lipid droplet
An intracellular non-membrane-bounded organelle comprising a matrix of coalesced lipids surrounded by a phospholipid monolayer. May include associated proteins.
Identifier: GO:0005811
Synonyms: adiposome; lipid body; lipid particle
Parent terms: is a intracellular membraneless organelle
